ciliary neurotrophic factor receptor complex
Bos taurus, Gene Ontology annotations

A protein complex that acts as a receptor for the cytokine ciliary neurotrophic factor (CNTF). In humans the receptor complex is a hexamer composed of two molecules each of CNTF and CNTFR and one molecule each of gp130 and LIFR.

Identifier: GO:0070110
Parent terms: is a plasma membrane signaling receptor complex
Aspect: cellular component
Evidence codes: IEA electronic annotation

Genes annotated directly (3):
- LIFR (LIF receptor subunit alpha): part of, IEA
- IL6ST (interleukin 6 cytokine family signal transducer): part of, IEA
- IL6R (interleukin 6 receptor): part of, IEA
